cellular response to biotic stimulus
Candida parapsilosis CDC317, Gene Ontology annotations

Any process that results in a change in state or activity of a cell (in terms of movement, secretion, enzyme production, gene expression, etc.) as a result of a biotic stimulus, a stimulus caused or produced by a living organism.

Identifier: GO:0071216
Parent terms: is a response to biotic stimulus; is a cellular response to stimulus
Child terms with annotated genes: response to cell cycle checkpoint signaling (6)
Aspect: biological process
Evidence codes: IMP mutant phenotype

Genes annotated directly (2):
- FAS2 (trifunctional fatty acid synthase subunit): acts upstream of or within, IMP PMID:20027295
- OLE1 (stearoyl-CoA 9-desaturase): acts upstream of or within, IMP PMID:20974817

Further genes annotated to more specific terms (6):
CLB2 IPL1 CDC5 CDC28 CDC14 DNA2
